ALX1 (ALX homeobox 1)
Homo sapiens, ChEA3 tissue library, brain

Content: genes co-expressed with the factor in samples of this tissue

Co-expressed genes (300):
YRDCP3, OR8H2, OR4A7P, RP11-536C10.20, LCE6A, PRKAG3, RP11-551G24.3, TEX44, KRT8P9, AC092580.1, AC009237.10, REXO1L3P, AC008069.2, DUX4L17, CH17-13I23.2, OR4N1P, CLCNKB, RP13-492C18.2, NXPE4, AP000647.3, TRAV1-2, RP11-1223D19.1, SIX1, RP11-680E19.2, RPS3AP9,
UBE2V1P1, NBPF6, GRM8, ACTG1P4, RP11-219H23.1, CH17-8C20.5, RP11-111A24.2, AC098614.1, EIF3KP1, RP11-72M10.5, CLCNKA, AC010904.1, AC108938.5, MSNP1, ZNF300P1, BARX2, LRG1, BNIP3P36, CABP2, OR7E111P, RPL21P3, CIAO2AP1, SPATA31D1, SOX5P1, SPATA21,
NPIPA3, KPNA7, AC136352.2, IL6STP1, BCRP6, HMGB1P46, TBCAP3, TBX5, RP11-57B24.2, RP11-972P1.8, GAGE12J, GAGE12C, GAGE12D, AC103563.2, RP11-1079J22.1, PEX12P1, RP11-382F24.1, PRR13P2, IGHVII-44-2, RP11-536C10.12, SOST, AC103563.3, TMEM92, IGHV3-47, PDSS2,
CTB-167G5.3, PAGE1, LURAP1L, PPP4R3C, PHB1P7, GAGE2A, PAGE5, GAGE12F, GAGE12G, RP11-267M23.6, NFKBIZ, RP11-950K24.2, INIP, RP11-244B22.7, RP11-61G24.1, AC005255.5, CD160, WBP11, B3GNT7, ELP4, RP11-274M17.2, AC108479.2, PES1P1, RP3-391O22.3, SOCS5P5,
USP24P1, MAGEA6, DCAF8L1, ZFP36L1, RBM43P1, SLC38A8, AF213884.1, CDC42P5, MAGEA11, FAP, AC018865.5, RPUSD4, NRARP, IGHV4-34, SP3P, OR8A1, ARPC1A, IGHV3-43, IGHV1-24, RP11-560A7.1, GRPEL2P1, NF1P4, CH17-264B6.3, HAPLN1, RP11-404O13.4,
IGHV7-40, IGHVIII-38-1, RP11-252I14.1, OR7E11P, AC002366.3, RP11-601H16.1, OR6A2, CNN2P1, OR10D3, PCDH18, AGGF1P3, OR7E66P, H3P38, PRPF38AP2, SNX18P14, NDUFS5P6, SYCN, CXCR4, RPS29, RPL10P5, PTBP1, GPR32, RPL12P40, RPS27, PRR22,
RPL11, TXN, PDHA1, RPL3P4, MTCO2P31, RP11-340I6.4, RPS24, FMO6P, RP11-471M2.4, NOP56P1, TBX15, CT45A10, AC023347.2, MRPL45P1, RPS2, NOP53, TGIF2LX, CH17-212P11.5, TOMM20P1, PRSS44P, PHRF1, AC104308.2, TES, NBN, DNAJB4,
IGHVII-40-1, RPL35, HMG20B, RP11-365O16.5, NSL1, BTG1, CIAO2A, VENTXP2, IGHV3-66, CARD18, CTB-63M22.1, MAGEA1, RP11-419C19.1, IGHVII-33-1, BRWD1P3, RP11-495P10.9, GAR1, CCDC140, RPL30P3, PIF1, RP11-31H15.2, RPL7A, PCNAP3, RPS17, FNTAP1,
RPL30, RPS26P8, RP5-1100H13.3, OR8G3, CIAPIN1P, ATP6V1E2, RPL27, FGFBP2, SLC27A6, CYCSP6, MRGPRX1, RP11-432M8.21, RP1-303A1.1, TWIST1, CD28, AC108925.1, RPL26, RP11-147I3.1, RPS26P6, RPS21, RPS26, CRABP2, RP4-765C7.2, RP11-157F20.1, KRT8P36,
ANXA2R, HMGA1P3, RPL13, CDCA5, RPL36A, RPSAP50, RPL18, RPS24P8, CACNA1S, IRX1, PTGER1, RPLP2, HOMER2P2, RPL19, KLHL17, RPL35A, FAU, IGHVII-46-1, RELA, RP13-685P2.8, EIF3B, ICAM3, SNRPEP2, RP11-167P23.4, CH17-260O16.1,
AC090498.1, FAM117A, OXCT2P1, RPL23AP61, RPS13, TMEM217, AC004556.1, AC005255.6, GABPB1, CT47A11, PBLD, RPS5, CARS1P2, AC016739.2, AC000089.3, EIF3CL, PABPC1, RPL13A, RP11-700P18.2, RPLP0, OR2AL1P, PGA5, CPAP, P2RX4, RPL31,
ACKR3, IGHV3-36, SFT2D3, ZNF837, SMS, RP11-29A2.1, WDFY2, RP11-333A23.2, RPS20, URM1, RPS8, CEACAM20, OSR2, STRA6, PABPC4, HES4, IQCC, RPL12, RPSA, ST6GALNAC4P1, OR5AW1P, ZNF503, PCDH8, AC013429.5, EPHX2
